GO Biological Process Annotations 2015
Organism: Homo sapiens
Source: Harmonizome

## histone biotinylation
The modification of a histone by the addition of a biotinyl group. (Gene Ontology, GO_0071110)
Genes: HLCS

## regulation of glutamate metabolic process
Any process that modulates the frequency, rate or extent of glutamate metabolic process. (Gene Ontology, GO_2000211)
Genes: ATCAY, NR1H4

## regulation of negative chemotaxis
Any process that modulates the frequency, rate or extent of the directed movement of a motile cell or organism towards a lower concentration in a concentration gradient of a specific chemical. (Gene Ontology, GO_0050923)
Genes: PLXNA4, ROBO1, ROBO2, SLIT2

## response to vitamin b2
Any process that results in a change in state or activity of a cell or an organism (in terms of movement, secretion, enzyme production, gene expression, etc.) as a result of a vitamin B2 stimulus. (Gene Ontology, GO_0033274)
Genes: CEBPA, MTHFR

## cellular stress response to acidic ph
Any process that results in a change in state or activity of a cell (in terms of movement, secretion, enzyme production, gene expression, etc.) as a result of a disturbance in the homeostasis of organismal or cellular pH (with pH < 7). pH is a measure of the acidity or basicity of an aqueous solution. (Gene Ontology, GO_1990451)
Genes: NOX1

## mammary gland involution
The tissue remodeling that removes differentiated mammary epithelia during weaning. (Gene Ontology, GO_0060056)
Genes: ARG1, BSX, CAV1, ELF3, IGFBP5

## negative regulation of cgmp biosynthetic process
Any process that stops, prevents, or reduces the frequency, rate or extent of the chemical reactions and pathways resulting in the formation of cGMP. (Gene Ontology, GO_0030827)
Genes: NHERF4

## base-excision repair, gap-filling
Repair of the damaged strand by the combined action of an apurinic endouclease that degrades a few bases on the damaged strand and a polymerase that synthesizes a 'patch' in the 5' to 3' direction, using the undamaged strand as a template. (Gene Ontology, GO_0006287)
Genes: POLB, POLD1, POLE, POLG

## response to aluminum ion
Any process that results in a change in state or activity of a cell or an organism (in terms of movement, secretion, enzyme production, gene expression, etc.) as a result of an aluminum ion stimulus. (Gene Ontology, GO_0010044)
Genes: BECN1, LONP1, MAOB, QDPR

## negative regulation of lymphocyte anergy
Any process that stops, prevents, or reduces the frequency, rate, or extent of lymphocyte anergy. (Gene Ontology, GO_0002912)
Genes: CD86

## neutrophil clearance
The selective elimination of senescent neutrophils from the body by autoregulatory mechanisms. (Gene Ontology, GO_0097350)
Genes: ANXA1

## regulation of interleukin-1 alpha biosynthetic process
Any process that modulates the frequency, rate or extent of the chemical reactions and pathways resulting in the formation of interleukin-1 alpha. (Gene Ontology, GO_0050721)
Genes: CCL20

## thiamine transmembrane transport
The directed movement of thiamine across a membrane into, out of or within a cell, or between cells, by means of some agent such as a transporter or pore. Thiamine is vitamin B1, a water soluble vitamin present in fresh vegetables and meats, especially liver. (Gene Ontology, GO_0071934)
Genes: SLC19A2, SLC19A3, TSPAN1

## development of primary female sexual characteristics
The process whose specific outcome is the progression of the primary female sexual characteristics over time, from their formation to the mature structure. The primary female sexual characteristics are the ovaries, and they develop in response to sex hormone secretion. (Gene Ontology, GO_0046545)
Genes: ACVR1B, ADCYAP1R1, DACH1, DACH2

## positive regulation of extracellular matrix assembly
Any process that activates or increases the frequency, rate or extent of extracellular matrix assembly. (Gene Ontology, GO_1901203)
Genes: RGCC, SMAD3, SOX9, TGFB1

## histone h3-k36 methylation
The modification of histone H3 by addition of a methyl group to lysine at position 36 of the histone. (Gene Ontology, GO_0010452)
Genes: NSD1, SETD2, SETD3, SETMAR, SMYD2, NSD2

## melanocyte adhesion
The attachment of a melanocyte to another cell via adhesion molecules. (Gene Ontology, GO_0097326)
Genes: KIT

## l-kynurenine metabolic process
The chemical reactions and pathways involving L-kynurenine, the L-enantiomer of the amino acid kynurenine (3-(2-aminobenzoyl)-alanine). (Gene Ontology, GO_0097052)
Genes: AADAT, KYAT1, KYAT3, GOT2, KYNU

## sarcomerogenesis
The process in which sarcomeres are added in series within a fiber. (Gene Ontology, GO_0048769)
Genes: MYLK3, TCAP, TTN

## metanephric part of ureteric bud development
The development of the portion of the ureteric bud tube that contributes to the morphogenesis of the metanephros. (Gene Ontology, GO_0035502)
Genes: CALB1, FOXJ1, LHX1, PKD2

## regulation of mammary gland involution
Any process that modulates the frequency, rate or extent of mammary gland involution. (Gene Ontology, GO_1903519)
Genes: B4GALT1, BAX, VDR

## meiotic mismatch repair
A system for the identification and correction of base-base mismatches, small insertion-deletion loops, and regions of heterology that are present in duplex DNA formed with strands from two recombining molecules. Correction of the mismatch can result in non-Mendelian segregation of alleles following meiosis. (Gene Ontology, GO_0000710)
Genes: MSH2, MSH3, MSH4, MSH5, MSH6

## udp-galactose transmembrane transport
The directed movement of UDP-galactose across a membrane into, out of or within a cell, or between cells, by means of some agent such as a transporter or pore. (Gene Ontology, GO_0072334)
Genes: SLC35A2, SLC35B1

## bud dilation involved in lung branching
The process in which a bud in the lung increases radially. (Gene Ontology, GO_0060503)
Genes: BMP4

## histone h2a phosphorylation
The modification of histone H2A by the addition of a phosphate group. (Gene Ontology, GO_1990164)
Genes: HMGA2, RPS6KA5, DCAF1

## dermatan sulfate proteoglycan metabolic process
The chemical reactions and pathways involving dermatan sulfate proteoglycan, any glycoprotein whose glycosaminoglycan units are dermatan sulfate (chondroitin sulfate B). Dermatan sulfate is a glycosaminoglycan with repeats consisting of beta-(1,4)-linked L-iduronyl-beta-(1,3)-N-acetyl-D-galactosamine 4-sulfate units. (Gene Ontology, GO_0050655)
Genes: B3GAT3, CHST14, CSGALNACT1, CSGALNACT2

## histone h2a-s1 phosphorylation
The modification of histone H2A by the addition of an phosphate group to a serine residue at position 1 of the histone. (Gene Ontology, GO_0043990)
Genes: RPS6KA5

## histone h3-k4 acetylation
The modification of histone H3 by the addition of an acetyl group to a lysine residue at position 4 of the histone. (Gene Ontology, GO_0043973)
Genes: LDB1

## negative regulation of vesicle fusion
Any process that stops, prevents, or reduces the frequency, rate or extent of vesicle fusion. (Gene Ontology, GO_0031339)
Genes: ANKRD27, CORO1A, SYT4, TBC1D4, TRIM9

## endothelin receptor signaling pathway
A series of molecular signals initiated by an endothelin receptor binding to one of its physiological ligands, and proceeding with the activated receptor promoting the exchange of GDP for GTP on the alpha-subunit of an associated heterotrimeric G-protein complex. Ends with regulation of a downstream cellular process, e.g. transcription. (Gene Ontology, GO_0086100)
Genes: EDNRA, EDNRB

